PMC8675870-Table 4.XLS-S5 6 Aging DOWN 42 Symbol-Unnamed 1
Homo sapiens, Enrichr library Rummagene signatures

Study: PMC8675870
Set type: gene sets mined from supplementary tables of open-access papers
Resource: https://rummagene.com/

Labelled down (12):
- GNB1 (G protein subunit beta 1)
- DUSP3 (dual specificity phosphatase 3)
- PRKACA (protein kinase cAMP-activated catalytic subunit alpha)
- NEDD4L (NEDD4 like E3 ubiquitin protein ligase)
- GRIN2B (glutamate ionotropic receptor NMDA type subunit 2B)
- SRC (SRC proto-oncogene, non-receptor tyrosine kinase)
- GRIN2A (glutamate ionotropic receptor NMDA type subunit 2A)
- MAPK1 (mitogen-activated protein kinase 1)
- GSK3A (glycogen synthase kinase 3 alpha)
- STMN2 (stathmin 2)
- PIN1 (peptidylprolyl cis/trans isomerase, NIMA-interacting 1)
- PRKCA (protein kinase C alpha)
